# KLF5 (KLF transcription factor 5)

Organism: Homo sapiens
Source: ChEA3 tissue library, hematopoietic
Content: genes co-expressed with the factor in samples of this tissue

Co-expressed genes (300):
COL17A1, LAMB3, KRT14, KRT5, GJB3, KRT6A, KRT7, PKP1, KRT6B, KRT17, S100A14, SAA1, PTHLH, LAMC2, SERPINB5, SFN, FGFBP1, ITGB4, TNS4, KRT19, LCE3D, TRIM29, S100A2, NLRP3P1, SAA2-SAA4,
ADGRF4, C1orf116, SLC8A2, SERPINB3, ITGB6, LAMA3, CLDN1, CKMT1A, EGFR, CKMT1B, CBLC, TACSTD2, ALDH1A3, SNAI2, RSPO4, S100A7, DSP, RAB25, SPRR1B, PERP, FAT2, TFAP2A, IL1A, EPHA2, SH2D5,
BNC1, AC234582.1, ANXA8, CH507-42P11.2, C1QL1, ARHGEF34P, ANXA8L1, TGM1, PLCH2, KRT6C, SEMA3F, MET, F3, BCL9L, GRB7, TGFA, PMEPA1, NKX2-8, GJB2, ITGA6, GJB5, CDH3, SACK1H, PCDH1, MST1R,
CDS1, NIPAL4, SDC4, FHOD3, IGFL1, SOX15, KCNS1, PERM1, C19orf33, RHOD, LCE3E, COL4A6, SDC1, ARHGEF5, FBXO2, DDR1, TENT5B, ITGA3, ARHGEF16, SACK1B, SLC7A5, KLK14, LAD1, IRF6, KRT16P5,
SBSN, ENTPD2, ERRFI1, NECTIN1, RP11-456N14.6, ZBTB45P2, CEP170B, CNOT12, CLDN7, SPRR3, PXN, SCNN1A, LAMA5, UCN2, NAGS, IRX2, AHNAK2, RP11-757F18.3, CAMSAP2, YBX2, ANLN, PPL, DAB2IP, CAV1, GCK,
ANXA3, ITPR3, COL7A1, LTF, SEPTIN10, PTPRF, CALML3, SPRR1A, IER3, FSTL3, CCK, CLCA2, PORCN, OVOL1, LGALS7, PKP3, ADGRG3, MRGPRX4, PPP1R14C, LCN2, ARG1, NTF4, PTP4A1, HAS3, SLC9A1,
EFNB1, CADM3, MAL2, BAG3, CRISP3, BPI, S100P, DSC3, B4GALT5, SLPI, KIAA1217, GPX3, EPAS1, CHIT1, S100A11, PGLYRP1, PLEKHN1, CRCT1, LRRC4, RNASE7, CYP4F3, CLTB, RP11-1223D19.6, AC027682.1, CDKN2A,
FOSL1, FLNB, NDRG1, ITGAM, ABCA13, ZFP36L1, MAP7D1, CAMSAP3, DEFA1, PTPRU, RIPK4, VSTM2L, KRT16P6, BASP1, IVL, TMEM54, RP1-20N18.10, OSMR, PLBD1, SH3PXD2B, OR5BA1P, CLDN34, ERF, CRYBB3, EPS8L2,
PDLIM7, ALDH3B2, ARAP3, SERINC2, SHC1, SOX9, ORM1, OLFM4, S100A8, MMP9, CAMP, MYO1B, RP11-411G2.1, PYGL, TUBA4A, CKAP4, TUBA1C, PLEC, PADI4, TFCP2L1, EHF, DEFA4, GLT1D1, RAPH1, PHLDA2,
ACTN1, B3GNT3, INHA, S100A9, DEFA8P, FCAR, TGFBI, ITGA2, ORM2, CDC42EP1, HRCT1, DEFA1B, CAV2, CSF3, FERMT1, CDA, CTD-2135J3.4, PRNP, DAG1, CD177, SMTN, MINK1, BMP2, DKK3, GAS1,
ELOVL4, CEACAM3, TMEM89, HS6ST2, AC018755.18, MGAM, KRT87P, PLAU, ZBED2, CEACAM8, RAB31, HP, ZC3H12A, DEFA3, LAMB1, CD164L2, GCA, IL20RB, CHMP4B, CEACAM6, PLXNA2, JUP, SLC6A15, IRX2-DT, PACSIN3,
CRISP2, SLC16A3, FOXE1, RAB19, PPP4R4, MMP25, DNAJC5, RRBP1, HSPB1, ATP2A2, CGB7, KIF1C, BST1, THBD, MT2A, AJUBA, P2RY13, KRT16, ZNF541, LSR, SACK1G, KRT80, CH17-296N19.1, GLI3, NDST1
